# abnormal class switch recombination

Organism: Mus musculus (genes given as human orthologs)
Source: Harmonizome dataset MPO Gene-Phenotype Associations
Set type: phenotype
Association: gene-phenotype associations from phenotyping studies of knockout mice
Measurement: association by various assays depending on phenotype

anomaly in the rearrangement of the heavy chain genes of differentiating B cells such that the initially encoded heavy chain IgM molecule is altered to one encoding IgG, IgA or IgE; normally, this allows the body to produce antibodies with different effector functions (Mammalian Phenotype Ontology, MP_0004816)

Genes (66):
RUVBL2, PRKDC, IL21, NHEJ1, BACH2, TNF, LYN, SWAP70, TP53BP1, ERCC1, EXO1, LTA, NFIL3, IRF4, IFNGR2, NFKB2, PTGS2, BATF, BCL3, CD28, RNF168, MSH2, RIF1, H2AX, CYLD,
XRCC5, IL2, CD37, CCR7, CD40LG, FLI1, SMAD7, IGHM, VAV2, RNF8, MDC1, HOXC4, PMS2, ZAP70, NFKB1, STAT6, NFKBID, ARID3A, ZC3H12A, ICOS, DOCK2, ICOSLG, MRE11, APLF, UNG,
CD79A, CD3E, AICDA, TNFSF13, MIR155, ZEB1, SPPL2A, CR2, ESR1, IL2RG, IGHG1, LTB, MAP3K14, TNFRSF13B, ATM, RAG1

Link: http://www.informatics.jax.org/searches/Phat.cgi?id=MP:0004816
